Organism: Mus musculus
Source: Gene Ontology annotations
Aspect: biological process
Evidence codes: IMP mutant phenotype

Genes annotated directly (1):
- Ifnb1 (interferon beta 1, fibroblast): involved in, IMP PMID:26451483

GO term: negative regulation of Lewy body formation
Any process that stops, prevents or reduces the frequency, rate or extent of Lewy body formation.
Identifier: GO:0140123
Parent terms: is a negative regulation of inclusion body assembly; is a regulation of Lewy body formation
Regulates: negatively regulates Lewy body formation
